respiratory gaseous exchange by respiratory system
Homo sapiens, Gene Ontology annotations

The process of gaseous exchange between an organism and its environment. In plants, microorganisms, and many small animals, air or water makes direct contact with the organism's cells or tissue fluids, and the processes of diffusion supply the organism with dioxygen (O2) and remove carbon dioxide (CO2). In larger animals the efficiency of gaseous exchange is improved by specialized respiratory organs, such as lungs and gills, which are ventilated by breathing mechanisms.

Identifier: GO:0007585
Parent terms: is a multicellular organismal process
Child terms with annotated genes: respiratory system process (7)
Aspect: biological process
Evidence codes: IEA electronic annotation; ISS sequence or structural similarity; TAS traceable author statement

Genes annotated directly (11):
- COX5B (cytochrome c oxidase subunit 5B): involved in, TAS PMID:1646156
- HNMT (histamine N-methyltransferase): involved in, TAS PMID:7943261
- TMPRSS11D (transmembrane serine protease 11D): involved in, TAS PMID:9565616
- SFTPC (surfactant protein C): involved in, IEA
- CYSLTR1 (cysteinyl leukotriene receptor 1): involved in, TAS PMID:10391245
- CSF2RB (colony stimulating factor 2 receptor subunit beta): involved in, TAS PMID:9410898
- EDNRA (endothelin receptor type A): involved in, ISS
- SFTPB (surfactant protein B): involved in, TAS PMID:10378403
- UCP3 (uncoupling protein 3): involved in, TAS PMID:9180264
- ELN (elastin): involved in, TAS PMID:9873040
- BPGM (bisphosphoglycerate mutase): involved in, TAS PMID:2542247

Further genes annotated to more specific terms (7):
- BLOC1S6 (biogenesis of lysosomal organelles complex 1 subunit 6)
- ECEL1 (endothelin converting enzyme like 1)
- TNNC1 (troponin C1, slow skeletal and cardiac type)
- ODAD4 (outer dynein arm docking complex subunit 4)
- YWHAZ (tyrosine 3-monooxygenase/tryptophan 5-monooxygenase activation protein zeta)
- GAA (alpha glucosidase)
- NEK10 (NIMA related kinase 10)
